Phenotype: FYPO:0010008
Species: Schizosaccharomyces pombe
Database: PomBase single-locus phenotype annotations
Identifier: FYPO:0010008

Genes whose perturbation gives this phenotype (1):
- mei2 (RNA-binding protein Mei2): mei2-F239A (amino_acid_mutation, Not assayed or wild type, microscopy) PMID:41298081
